Organism: Mus musculus
Source: Gene Ontology annotations
Aspect: molecular function
Evidence codes: IDA direct assay; IEA electronic annotation; ISO sequence orthology; ISS sequence or structural similarity

Genes annotated directly (3):
- Suv39h2 (suppressor of variegation 3-9 2): enables, ISS; ISO
- Dnmt1 (DNA methyltransferase 1): enables, IDA (occurs in heterochromatin) PMID:29053958; IEA; ISO
- Suv39h1 (suppressor of variegation 3-9 1): enables, ISS; IEA; ISO

GO term: histone H3K14ub reader activity
A histone reader that recognizes a histone H3 ubiquitinated at lysine 14.
Identifier: GO:0140258
Synonyms: H3-K14ub reader activity
Parent terms: is a histone H3 reader activity
